yki (yorkie)
Drosophila melanogaster, ChIP-Atlas target genes

Method: ChIP-seq peaks within 1 kb of the transcription start site, averaged over public experiments; at most 1,000 genes are listed

Genes ranked by mean peak score (1000):
ORY, CG42249, unc-5, mtd, Abd-B, shot, Glyp, CG43693, nxf4, His4:CG33909, His4:CG33905, His4:CG33903, His4:CG33901, His4:CG33889, His4:CG33887, His4:CG33885, His4:CG33883, His4:CG31611, His3:CG33866, His3:CG33863, His3:CG33860, His3:CG33857, His3:CG33854, His3:CG33851, His3:CG33848,
His3:CG33845, His3:CG33842, His3:CG33839, His3:CG33836, His3:CG33833, His3:CG33830, His3:CG33827, His3:CG33824, His3:CG33821, His3:CG33818, His3:CG33815, His3:CG33812, His3:CG33809, His3:CG33806, His3:CG33803, His3:CG31613, Syn2, zpg, Rexo5, CG34054, Eh, Rtnl1, bcd, Tim17b1, CG31928,
eIF3g1, ush, htk, CG6073, CG5674, CG34130, CG10600, Atpalpha, Ptpmeg2, pdm3, CG42662, CG13306, sgll, CG2993, Hsp70Ba, CG43066, CG3358, CG14990, ftz-f1, cpo, apt, PDZ-GEF, CG12986, nrv2, beat-Ia,
sp3, CG6345, Mtpalpha, CG31909, CG30286, CG3548, ATPsynF, Lac, Hers, RpL30, lectin-22C, Su(dx), Hacd2, CG42680, CG13917, lace, CG9902, CG11629, CG7120, inc, CG14795, Sar1, prage, dpr16, CG10232,
THADA, Npc2b, RpL23, Osi8, CG13531, RabGGTa, Sap-r, mRpL13, CG10602, Tpst, CG46311, tup, Jupiter, Spn28Db, CG15025, Abl, CG9171, Dlg5, CG4970, CG12236, zyd, trbd, dmt, CG43678, Rab26,
Pc, pum, lobo, Fancm, porin, beat-IIIc, SmydA-3, xit, tzn, mwh, Nf-YC, LysB, CG3698, CG10177, CG14903, Snp, CG13501, Adar, alph, CG31041, for, CG11444, yrt, P5cr-2, Hml,
Drp1, Cks30A, CG7509, CG5823, CG4390, CG18011, CG11360, fdl, mthl14, E(bx), smash, Taf1, Mat1, DIP-iota, CG34345, Sfp26Ad, Gpdh1, mtgo, Galphai, Actn3, pnt, Svil, CG4293, CG33557, Dna2,
Appl, wgn, sowah, CG12617, wake, Sgs3, jagn, Rsbp15, CG4860, CG2082, caps, crm, CG7785, CG34253, ara, loco, smg, CG5087, TER94, LanB2, IP3K1, Pgant4, CG42340, CG3918, CG3626,
CG31637, CG14321, RpS28a, Mgat2, Axn, Pi3K68D, ec, RpS11, RpL23A, r-l, dmrt93B, Mfe2, Maf1, CG34033, CG1648, CG3808, EDTP, CG30428, Rubicon, Pms2, Ythdc1, Tak1, ScsbetaA, IM18, Eglp1,
CG43209, CG42560, CG42559, CG12010, CG10332, CG10357, CG31279, Fntb, p23, CG17544, eIF3d1, GILT2, Aldh, Tfb5, SelT, CG9932, CG31917, CG11608, csw, GstE12, Ssl1, Chro, Nelf-A, His2B:CG33910, His2B:CG33902,
His2B:CG17949, CG3337, CG11883, CG43658, Gdap2, Set2, NLaz, CG1998, bnl, oc, lectin-28C, Hsp70Bc, CG14535, tun, CG8249, Pp2B-14D, CG8306, mad2, PhKgamma, Rcc1, Usp7, tapas, L, Mpcp2, CG43246,
CG11601, srp, Snx27, Chsy, PpV, CG13912, wg, His2A:CG33829, His2A:CG33826, His2A:CG33823, His2A:CG33820, His2A:CG33817, His2A:CG33814, His2A:CG33808, His2A:CG31618, RpS29, CAHbeta, Eip75B, bs, dre4, RpL7, Ripalpha, Dfd, CG5886, CG14545,
mdy, Pde8, noc, CG13192, Gbeta76C, CG8765, CG5214, CG17734, Irk3, Dis3, CG6479, Rrp5, Vha68-2, l(3)psg2, heph, Lnk, unc, tko, dod, CG15445, CG13088, Axs, bun, Toll-7, His2B:CG33904,
His2B:CG33898, His2B:CG33896, His2B:CG33894, His2B:CG33892, His2B:CG33890, His2B:CG33868, CG18507, mura, Fkbp59, CG32409, su(w[a]), Tm1, lbe, CG7546, CG2493, eIF4E1, Zip99C, CG34133, yps, stl, CycB, CG10274, Ctr9, Nt5a, CG5757,
CG5098, stv, Pex19, Meltrin, E5, CG5273, CG32301, Tlk, CSN6, CHKov1, UQCR-Q, Ziz, CG2017, Top2, CG10026, DJ-1alpha, CG15536, ds, dpr2, CG7707, Afg3l2, p47, cnc, alc, CG8788,
CG44286, CG9399, hpo, Wdr59, CG7692, CG5913, CG15120, yem, Ctl2, Cpsf160, Asx, CG31522, Pomp, cold, Septin1, Rtf1, Pym, Ipk2, CG4049, CG3253, CG32196, mRpL47, Kdm3, CG8176, CG6621,
Oatp30B, Glut4EF, CG42336, Nhe3, Nup62, CG7997, CG13896, Mob2, Naprt, wcy, nanos, grn, CG4949, CG11779, alpha-Man-Ib, Pdhb, Aps, pzg, CG12974, dmpd, Ilk, Trmt112, Myo31DF, CG6094, CG4259,
Ogdh, mor, Hel89B, CG33170, CG33169, Tsp42Ee, Tsp42Ed, mIF2, Myd88, CG8861, CG13096, bi, CG2321, CG2006, InR, Gycalpha99B, CG7582, SNF4Agamma, CG13689, tw, MFS3, His2A:CG33865, His2A:CG33862, His2A:CG33850, His2A:CG33847,
His2A:CG33844, His2A:CG33841, His2A:CG33838, His2A:CG33835, His2A:CG33832, fne, Gyf, raskol, Unc-115a, Nplp4, CG4238, Obp28a, rtv, Sox21b, Orc4, Dlic, CG33177, CG12849, Mtl, CG5611, CG15517, MCU, CG3842, Rca1, mge,
Ten-m, SPoCk, Sirt2, Plc21C, CG4360, AGO2, opa, mirr, dup, Su(H), SRPK, KP78b, KP78a, CIAPIN1, CG4374, mus301, Sos, RFeSP, Setx, CG45263, CG31689, CG16888, CG42354, CG42353, Cbl,
Ets97D, Pof, CG33228, Ptx1, G9a, CG3038, CG3009, CG2246, Sfmbt, CG5439, CG43925, CG30059, CG18528, Dscam1, CG9988, CG10011, dve, RIOK2, GlnRS, pod1, RpL41, NaCP60E, C3G, tsh, Ubc6,
RpS15, CG4927, scramb1, CG3407, Hnf4, robo2, Polr2J, Rlip, Letm1, Ir60b, Fib, CG3085, CG15141, CG3638, NFAT, CG14762, HDAC6, CG9114, mRpL11, mRpL1, HtrA2, CG9626, snRNP-U1-70K, pan, ninaG,
dpr20, RhoGEF3, CG9663, Sptz, CG42495, CG10038, Bub1, Nin, Wdr62, CG31729, esg, Srp54k, Gen, Dronc, CG6685, trbl, tmod, PNPase, Gprk2, vig, Claspin, Khc-73, ash1, Taf6, Rpp20,
COX6B, CG33932, CG18809, Prx2, CG42788, 18w, CrebB, prod, neur, CG3894, CG12848, beta-PheRS, Hrs, CG5902, CG33632, CG13603, CG2003, Lk6, CG13506, ome, lin, Pgi, CG43121, tkv, CG42324,
CG32267, CG14971, CheB93b, CheB93a, Btk, Teh1, SMC1, Hydr1, Hsp68, CG18659, RpS10a, Roc2, QIL1, Pex1, CycB3, CG5510, CG1582, CG15208, Buffy, dco, Hr39, His2B:CG33908, His2B:CG33906, His2B:CG33900, His2B:CG33888,
His2B:CG33886, His2B:CG33884, His2B:CG33880, His2B:CG33878, His2B:CG33870, CG11964, CG1607, CG14710, CG6195, CG31220, CG10348, Spn77Bb, reb, chn, klg, atl, UbcE2M, CG9875, CG9018, Dhps, CG3500, CG34423, ACXD, Rala, Smg5,
Polr2F, Ance, gnu, NHP2, CG43886, CG2059, CG1677, fal, NUCB1, nub, CG31021, eIF4G2, MFS10, CG8173, CG33111, RpS7, CG9175, Anp, unc-4, tant, rib, grsm, ecd, cyst, Ubr1,
Spc25, Jon65Ai, Fign, CG8837, Mtmr6, CG13806, yki, Gpat4, velo, Sbds, wuho, mldr, Top3beta, Rpt4, CG31516, GstS1, CG2924, fy, emb, CG13891, glu, dind, c12.2, c12.1, SP,
Or9a, Neb-cGP, ND-15, ChLD3, CG7706, CG4364, CG3556, galectin, stc, Ugt36D1, CG4806, Socs36E, Fmr1, CG17681, Jasper, CG15528, fl(2)d, CG31798, CG13339, Unc-76, Cyfip, Klp98A, Fkbp39, CG16903, Dpm3,
Tsp42Ef, TfIIEalpha, Pde11, OXA1L, Cyp6a16, CG32107, CG17065, CG15160, CG33272, lute, Ire1, Mrm2, pico, btsz, CG17574, rt, Mnn1, trh, PDCD-5, MED10, Hsc20, CG3164, CG6023, CG43051, puc,
trc, mEFTs, Pez, Esyt2, Dhc36C, Cpr, Chchd3, CG8617, Cftr, CG4612, CG32221, CG10418, Brca2, Paip2, ball, VhaPPA1-1, Vha55, Snx3, His2Av, nemy, Sgt, BicD, RpS30, Pglym78, Nf-YA,
Srg3, CG11882, Bet3, shtd, lds, a, Nup205, NSD, DEF8, CG6299, CG6294, CG42446, CG17931, CG10445, BOD1, CG5292, imd, Dp1, shn, Hr3, Mks1, mdu, RpL14, Nelf-E, CG4502,
Best1, cyp33, RpL34b, Lk, CG8132, CG34194, CG34117, CG34039, CG6154, Ald1, ScpX, Gnf1, CG8611, CG34353, CG17597, CG11398, sca, aqz, toc, cu, CG6465, rno, nahoda, mri, CG30089,
CG8950, Mov10, Syx18, CG31626, RhoU, Naxe, VhaAC39-2, Fam92, Poc1, Ing3, roq, lbl, Smyd4-4, SkpB, CG43844, sktl, RpL7-like, JhI-21, CG34164, tai, cad, aux, Syb, Septin4, SCaMC,
CG4678, CG10139, AdipoR, bol, CG9630, CG43273, Kaz, CG2691, P58IPK, CG11815, acs, mub, ttk, PIG-Wa, CG6724, CG17127, eIF2Bepsilon, Sec61gamma, Rab2, Ocrl, Mob4, Cdk2, CSN7, CG14414, CG12237,
bel, bam, CG7639, CG17746, CG6656, Nadk1a, RYBP, Roe1, Pdk1, Nadk1b, Ip6k, Rpn10, CG8064, CG14312, cnn, Golgin97, Larp4B, Fis1, CG33453, CG31038, elB, sick, Nipped-A, Mul1, E(var)3-9,
CG34458, CG12708, CG11975, sgg, dock, Syx7, CG6878, CG3862, Alp1, unk, trn, knk, RNASEK, Bre1, rhea, Creld, ro, T48, Nup50, Mapmodulin, CheA56a, CG30122, Asap, Acsl, bbc,
woc, esc, CycA, twin, cav, LSm7, BuGZ, skd, Csp, CG6282, CG6051, CG5989, CG11523, Act42A, mbt, beag, CG8155, Arf6, Ada, Spn42Da, I-2, CG6766, Usp15-31, Reck, Rae1,
Nipsnap, Nf1, Mbs, Fuca, Etf-QO, PolI, CkIalpha, CSN3, CG8728, CG42268, CG30380, CG30020, CG17855, CG11714, CG11456, Alg9, CG9776, CG14645, polo, rdgBbeta, ems, Gint3, CG42306, Sxl, CG3520,
CG33502, CG32857, CG32500, CG15715, tinc, disco, caup, ana2, MrgBP, Ggamma1, CG13751, Alg1, pll, mid, bdg, alien, Try29F, TfIIA-L, Sf3a1, Or67b, ND-AGGG, Irc, Ino80, Dbp80, Cyp40
